Organism: Mus musculus
Source: Alliance of Genome Resources disease annotations
Evidence codes: IEA electronic annotation

Associated genes (1):
- Braf (B-Raf proto-oncogene, serine/threonine kinase): implicated via orthology, IEA based on BRAF (Hsa)

Disease: dysembryoplastic neuroepithelial tumor
A rare brain tumor that occurs in children and is characterized by long-standing, intractable partial complex seizures.
Identifier: DOID:2679
Synonyms: DNET; DNT; dysembryoplastic neuroepithelial neoplasm; dysembryoplastic neuroepithelial tumour
Parent terms: is a central nervous system benign neoplasm; is a high grade glioma
